# Etv5 (ets variant 5)

Organism: Mus musculus
Source: TransmiR v3, ChIP-seq

Level 1: binding at a predicted promoter (45):
- mmu-mir-101a
- mmu-mir-101c
- mmu-mir-103-2
- mmu-mir-106b
- mmu-mir-12180
- mmu-mir-12191
- mmu-mir-12193
- mmu-mir-12197
- mmu-mir-12202
- mmu-mir-12206
- mmu-mir-132
- mmu-mir-138-2
- mmu-mir-15a
- mmu-mir-16-1
- mmu-mir-1945
- mmu-mir-1946b
- mmu-mir-212
- mmu-mir-219a-1
- mmu-mir-21a
- mmu-mir-25
- mmu-mir-3083b
- mmu-mir-497b
- mmu-mir-5098
- mmu-mir-5101
- mmu-mir-5106
- mmu-mir-5119
- mmu-mir-5620
- mmu-mir-5627
- mmu-mir-6236
- mmu-mir-6374
- mmu-mir-6921
- mmu-mir-6922
- mmu-mir-6926
- mmu-mir-6927
- mmu-mir-7006
- mmu-mir-7053
- mmu-mir-7065
- mmu-mir-7212
- mmu-mir-7227
- mmu-mir-760
- mmu-mir-7654
- mmu-mir-7658
- mmu-mir-7673
- mmu-mir-8107
- mmu-mir-93

Level 2: binding at a promoter supported by high-throughput data (134):
- mmu-mir-542
- mmu-mir-7663
- mmu-mir-7037
- mmu-mir-7042
- mmu-mir-322
- mmu-let-7a-1
- mmu-mir-330
- mmu-mir-1198
- mmu-mir-1839
- mmu-mir-3084-2
- mmu-mir-5619
- mmu-mir-193a
- mmu-mir-6994
- mmu-mir-7021
- mmu-mir-8112
- mmu-mir-3535
- mmu-mir-6936
- mmu-mir-877
- mmu-mir-5617
- mmu-mir-6975
- mmu-mir-3112
- mmu-mir-6952
- mmu-mir-5623
- mmu-mir-29c
- mmu-mir-30e
- mmu-mir-6979
- mmu-mir-6900
- mmu-mir-3064
- mmu-let-7f-1
- mmu-mir-30c-1
- mmu-mir-7090
- mmu-mir-6968
- mmu-mir-7000
- mmu-mir-7060
- mmu-mir-29b-2
- mmu-mir-7008
- mmu-mir-664
- mmu-mir-7024
- mmu-mir-1930
- mmu-mir-704
- mmu-mir-3101
- mmu-mir-7027
- mmu-mir-6993
- mmu-mir-207
- mmu-mir-6913
- mmu-mir-707
- mmu-mir-8098
- mmu-mir-103-1
- mmu-mir-5625
- mmu-mir-6910
- mmu-mir-26a-2
- mmu-mir-1927
- mmu-mir-6958
- mmu-mir-450a-1
- mmu-mir-7219
- mmu-mir-3572
- mmu-mir-450b
- mmu-mir-6907
- mmu-mir-219b
- mmu-mir-1843b
- mmu-mir-3473e
- mmu-mir-6418
- mmu-mir-7026
- mmu-mir-8094
- mmu-mir-7668
- mmu-mir-1893
- mmu-mir-351
- mmu-mir-6951
- mmu-mir-1929
- mmu-mir-8092
- mmu-mir-6898
- mmu-mir-3068
- mmu-mir-6967-1
- mmu-let-7i
- mmu-mir-3473d
- mmu-mir-692-1
- mmu-mir-7075
- mmu-mir-3094
- mmu-mir-7068
- mmu-mir-6998
- mmu-mir-30d
- mmu-mir-7648
- mmu-mir-7081
- mmu-mir-6399
- mmu-mir-3069
- mmu-mir-3473g
- mmu-mir-7647
- mmu-mir-3066
- mmu-mir-7674
- mmu-mir-1291
- mmu-mir-3082
- mmu-mir-7651
- mmu-mir-6897
- mmu-mir-1894
- mmu-mir-7034
- mmu-mir-546
- mmu-mir-6997
- mmu-mir-6955
- mmu-mir-450a-2
- mmu-mir-6400
- mmu-mir-6988
- mmu-mir-7116
- mmu-let-7d
- mmu-mir-6987
- mmu-mir-8106
- mmu-mir-6946
- mmu-mir-6967-2
- mmu-mir-7675
- mmu-mir-7015
- mmu-mir-6948
- mmu-mir-5710
- mmu-mir-3091
- mmu-mir-8118
- mmu-mir-6541
- mmu-mir-719
- mmu-mir-7670
- mmu-mir-6933
- mmu-mir-6407
- mmu-mir-8102
- mmu-mir-185
- mmu-mir-7672
- mmu-mir-5618
- mmu-mir-219c
- mmu-mir-6971
- mmu-mir-6931
- mmu-mir-6970
- mmu-mir-7020
- mmu-mir-6516
- mmu-mir-186
- mmu-mir-210
- mmu-mir-503
- mmu-mir-7084
- mmu-mir-6942
- mmu-mir-7038
